pontine autosomal dominant microangiopathy with leukoencephalopathy
Homo sapiens, GenCC gene-disease validity submissions

Identifier: MONDO:0018786

Genes (1):
- COL4A1 (collagen type IV alpha 1 chain): supportive (autosomal dominant, Orphanet) PMID:27666438
